positive regulation of lipid transport (GO:0032370)
Caenorhabditis elegans, WormEnrichr library GO Biological Process AutoRIF Predicted zscore

Set type: genes predicted for the term from their co-expression with genes already linked to it

Genes (200):
etr-1, atgp-1, mnk-1, F41C3.8, unk-1, D2030.2, daf-5, crim-1, ist-1, rskn-2, vps-32.1, nhr-88, smp-1, egl-4, unc-83, acy-3, akt-2, gly-6, rsf-1, pde-3, ZC443.3, nhr-126, gon-2, F32B5.6, gid-2,
camt-1, shn-1, wdfy-3, fln-2, K03A11.5, jph-1, nep-26, sup-37, sma-9, efn-2, toca-1, tag-196, dep-1, nhr-5, tub-2, par-1, spv-1, plx-1, F47B8.2, klc-2, ncr-1, F57A8.1, mfb-1, hda-4, sma-6,
T13H5.1, T28B11.1, nhx-4, B0546.3, unc-53, dlk-1, T19D12.2, pkc-1, saeg-1, rbc-1, F07C6.4, daf-19, kpc-1, nhr-43, nhr-4, plc-1, tmc-2, mab-31, ttyh-1, fbxl-1, syx-2, T01D3.3, pef-1, unc-16, egl-10,
nhr-19, ipla-2, Y50D7A.1, egl-19, Y70G10A.3, vhp-1, nhr-138, Y43F8C.3, tax-6, egl-15, Y71G10AR.4, prk-1, zfh-2, Y54G2A.11, cyp-33C7, dnj-20, R07G3.8, Y44A6C.1, lpr-2, sma-10, rei-2, lst-6, crh-2, frm-1, swt-1,
daf-4, nhr-21, dip-2, cest-26, hir-1, catp-1, ccch-1, nhr-14, let-23, snf-1, bam-2, C44E12.1, frm-7, skn-1, nhr-18, W06H8.6, let-756, Y66D12A.24, ppm-2, ckr-2, T19C3.4, T01E8.1, nhr-100, ptp-3, C32F10.4,
tbc-14, hlh-30, tol-1, unc-73, zip-1, exc-7, lpin-1, C34F6.10, C38C3.4, ztf-17, spl-3, nhr-3, hif-1, egl-44, K09F5.6, rpm-1, M02E1.1, egl-8, tpa-1, F46G10.2, exc-5, nhr-173, ikb-1, txt-19, tep-1,
ras-1, C44H9.5, adm-2, F37A8.5, clp-4, nhr-97, siah-1, unc-94, soc-2, mlk-1, ced-1, sup-12, sem-4, elt-3, K02A6.3, acl-12, M01H9.3, adah-1, rgl-1, F28C1.3, C18B12.4, F40A3.1, ephx-1, lin-59, K05F1.6,
ubc-8, F54D1.6, T28D6.4, nhl-2, mef-2, aakg-1, kin-29, sek-1, apl-1, miz-1, magu-4, acs-17, ace-2, fnip-2, C14A4.12, psd-1, tps-1, F43B10.1, lin-14, aakg-4, nhr-40, sod-4, zfp-1, F26F12.3, R05G6.10
